Disease: Chromosomal breakage induced by ionizing radiation
Species: Homo sapiens
Database: DisGeNET, all sources
UMLS: C4021206
Class: Pathologic Function

Score 0.1 to 0.3 (6):
- NF2 (NF2, moesin-ezrin-radixin like (MERLIN) tumor suppressor)
- PDGFB (platelet derived growth factor subunit B)
- SMARCB1 (SWI/SNF related BAF chromatin remodeling complex subunit B1)
- RAD50 (RAD50 double strand break repair protein)
- SUFU (SUFU negative regulator of hedgehog signaling)
- RNF168 (ring finger protein 168)
